Organism: Xenopus tropicalis
Source: Xenbase phenotype annotations

Genes whose perturbation gives this phenotype (1):
- stk3 (serine/threonine kinase 3): morpholino injection PMID:26493400

Phenotype: abnormal centriole
Abnormality of centriole.
Identifier: XPO:0101220
Synonyms: abnormality of centriole
